Organism: Homo sapiens
Source: Harmonizome dataset HMDB Metabolites of Enzymes
Set type: metabolite
Association: protein-metabolite associations by manual literature curation
Measurement: association by literature curation

Genes (34):
- LIPE (lipase E, hormone sensitive type)
- LIPC (lipase C, hepatic type)
- DGAT1 (diacylglycerol O-acyltransferase 1)
- CPT1B (carnitine palmitoyltransferase 1B)
- SLC27A1 (solute carrier family 27 member 1)
- APOB (apolipoprotein B)
- PLB1 (phospholipase B1)
- CES1 (carboxylesterase 1)
- PNLIP (pancreatic lipase)
- CEL (carboxyl ester lipase)
- LPL (lipoprotein lipase)
- PNPLA4 (patatin like domain 4, phospholipase and triacylglycerol lipase)
- LIPA (lipase A, lysosomal acid type)
- PNLIPRP1 (pancreatic lipase related protein 1)
- APOA1 (apolipoprotein A1)
- MOGAT2 (monoacylglycerol O-acyltransferase 2)
- P4HB (prolyl 4-hydroxylase subunit beta)
- CD36 (CD36 molecule (CD36 blood group))
- CPT2 (carnitine palmitoyltransferase 2)
- CPT1A (carnitine palmitoyltransferase 1A)
- APOE (apolipoprotein E)
- PNLIPRP2 (pancreatic lipase related protein 2 (gene/pseudogene))
- MOGAT1 (monoacylglycerol O-acyltransferase 1)
- LIPF (lipase F, gastric type)
- APOC3 (apolipoprotein C3)
- PNPLA3 (patatin like domain 3, 1-acylglycerol-3-phosphate O-acyltransferase)
- LIPG (lipase G, endothelial type)
- MTTP (microsomal triglyceride transfer protein)
- MOGAT3 (monoacylglycerol O-acyltransferase 3)
- MGLL (monoglyceride lipase)
- DGAT2 (diacylglycerol O-acyltransferase 2)
- APOA4 (apolipoprotein A4)
- APOA5 (apolipoprotein A5)
- CETP (cholesteryl ester transfer protein)

Gene set: TG(20:2n6/22:4(7Z,10Z,13Z,16Z)/22:5(7Z,10Z,13Z,16Z,19Z))
Link: http://www.hmdb.ca/metabolites/HMDB53547
